Organism: Homo sapiens
Source: Harmonizome dataset PFOCR Pathway Figure Associations 2024
Set type: pathway
Association: protein-pathway associations extracted from figures in published literature
Measurement: association by literature curation

Genes (23):
- PLCG1 (phospholipase C gamma 1)
- RASGRP1 (RAS guanyl releasing protein 1)
- FGF1 (fibroblast growth factor 1)
- IRF1 (interferon regulatory factor 1)
- PTEN (phosphatase and tensin homolog)
- CD28 (CD28 molecule)
- EGF (epidermal growth factor)
- VAV1 (vav guanine nucleotide exchange factor 1)
- EGFR (epidermal growth factor receptor)
- MYC (MYC proto-oncogene, bHLH transcription factor)
- GRB2 (growth factor receptor bound protein 2)
- PDK1 (pyruvate dehydrogenase kinase 1)
- CD80 (CD80 molecule)
- GATA3 (GATA binding protein 3)
- CD86 (CD86 molecule)
- MTOR (mechanistic target of rapamycin kinase)
- FGFR1 (fibroblast growth factor receptor 1)
- LCK (LCK proto-oncogene, Src family tyrosine kinase)
- APC (APC regulator of Wnt signaling pathway)
- STAT1 (signal transducer and activator of transcription 1)
- CDC42 (cell division cycle 42)
- STAT3 (signal transducer and activator of transcription 3)
- CD4 (CD4 molecule)

Set: PMC10879685__F2
NSCLC: from tumorigenesis, immune checkpoint misuse to current and future targeted therapy (Pathway Figure Optical Character Recognition, )
Study: PMC10879685
Link: https://pfocr.wikipathways.org/figures/PMC10879685__F2.html
